Phenotype: increased susceptibility to experimental autoimmune uveoretinitis
Species: Mus musculus
Database: Mouse Genome Informatics, Mammalian Phenotype annotations of single-gene genotypes
Description: greater likelihood that an organism will develop disease symptoms similar to human sight-threatening inflammatory eye diseases upon induction by peripheral immunization with one of several uveitogenic retinal proteins (or with peptides derived from them), or by the adoptive transfer of lymphocytes specific to these antigens
Identifier: MP:0004821
Synonyms: decreased resistance to EAU; decreased resistance to experimental autoimmune uveitis; decreased resistance to experimental autoimmune uveoretinitis; increased susceptibility to EAU; increased susceptibility to experimental autoimmune uveitis
Parent terms: is a increased susceptibility to autoimmune disorder

Genes whose perturbation gives this phenotype (4):
- Nfe2l2 (nuclear factor, erythroid derived 2, like 2): Nfe2l2<tm1Mym>/Nfe2l2<tm1Mym> PMID:19410644
- Fyn (Fyn proto-oncogene, Src family tyrosine kinase): Fyn<tm1Yik>/Fyn<tm1Yik> PMID:15902435
- Ifngr1 (interferon gamma receptor 1): Ifngr1<tm1Agt>/Ifngr1<tm1Agt> PMID:15902435
- Cd200 (CD200 molecule): Cd200<tm1Jods>/Cd200<tm1Jods> PMID:12414514
